NCI-H2052
Homo sapiens, Harmonizome dataset Klijn et al., Nat. Biotechnol., 2015 Cell Line Gene CNV Profiles

disease: mesothelioma (pleura primary) (Cell Line Ontology, CLO_0008042)

Set type: cell line
Association: gene-cell line associations by copy number variation of gene across cell lines
Measurement: copy number variation by microarray

High copy number (1474):
GOLGA8O, GOLGA8N, GOLGA8K, LOC100653133, ULK4P1, WHAMMP1, MKRN3, MIR4508, RAP1BP1, LINC00333, RNU6-67P, ACTR3BP5, APBA2, LINC00343, LINC00924, MIR4705, ATP10A, UBE3A, SNORD115-42, MIR2681, SNORD115-41, SNORD115-40, SNORD115-39, SNORD115-43, OTUD7A,
SNORD115-36, SNORD115-37, SNORD115-35, SNORD115-38, SNORD115-33, SNORD115-30, SNORD115-31, SNORD115-34, SNORD115-32, ZFHX4-AS1, ZFHX4, SNORD115-14, SNORD115-16, SNORD115-17, SNORD115-21, SNORD115-20, SNORD115-23, SNORD115-22, SNORD115-25, SNORD115-24, SNORD115-27, SNORD115-26, SNORD115-29, SNORD115-28, SNORD115-18,
SNORD115-19, SNORD115-15, PWAR4, SNORD115-13, SNORD115-10, SNORD115-11, SNORD115-6, SNORD115-7, SNORD115-8, SNORD115-9, SNORD115-12, DNM1P46, SNORD115-5, GOLGA6L7, PDCD6IPP2, RBIS, OCA2, ENTREP2, E2F5, CHRFAM7A, GOLGA8T, GOLGA8H, GOLGA8J, ULK4P2, ULK4P3,
LOC100652840, LINC02249, ARHGAP11B, IGHV1OR15-9, MTMR10, FAN1, SNORD115-44, HERC2P9, LOC100132202, GOLGA8M, GOLGA8G, GOLGA8F, MIR4509-2, MIR4509-3, LOC645202, LOC100289656, SNORD115-1, SNORD115-47, SNORD115-48, SNORD115-45, SNORD109B, SNORD115-3, SNORD115-4, SNORD115-2, PEX2,
LRRCC1, LOC100507258, KLF13, CA13, HERC2P10, LOC100288637, GABRB3, LINC00351, HERC2, TRPM1, SLC10A5, IMPA1, ZFAND1, MIR211, LRP12, LOC283710, WHAMMP2, LOC100130111, CHMP4C, UBE2CP4, IL7, SNORD116-6, SNORD116-21, SNORD116-10, SNORD116-12,
SNORD116-5, SNORD116-7, SNORD116-9, SNORD116-8, SNORD116-4, SNORD116-1, SNORD116-3, SNORD116-2, SNORD116-20, SNORD116-19, SNORD116-18, SNORD116-11, SNORD116-13, SNORD116-15, SNORD116-14, SNORD116-17, SNORD116-16, DPYS, SNORD109A, ANKRD30BP2, SNORD64, SNORD107, SNORD108, PWARSN, PWAR5,
SNORD116-22, SNORD116-24, SNORD116-23, ZC2HC1A, PKIA, PWAR6, MIR4715, SNORD116-25, SNORD116-26, SNORD116-27, SNORD116-28, SNORD116-29, MIR548A3, DCSTAMP, NSMCE3, TJP1, SLITRK5, CNBD1, RALYL, DCAF4L2, MIR4500, SNHG14, PWAR1, SLC7A13, CNGB3,
LINC00929, SNX16, LINC00534, FGF14, SNURF, MIR4500HG, CHRNA7, CPNE3, RMDN1, GABRG3, FABP5, POLR2K, FMN1, FBXO43, SPAG1, MIR875, MIR599, LOC100506633, WWP1, LOC100128714, FABP12, FABP9, FABP4, PMP2, SLC25A32,
CLDN14, LINC00353, COX6C, GOLGA8DP, MIR4509-1, GOLGA6L1, ANGPT1, HNF4G, MMP16, MIR5708, CHAF1B, RGS22, VPS13B, ARHGAP11A, GREM1, SNRPN, PAG1, OSGIN2, MIR1273A, ZBTB10, URB1, GABRA5, MRAP, RIMS2, DCAF13,
NIPA2, LINC00307, CLDN8, KRTAP13-1, SCG5, KRTAP19-6, KRTAP19-7, KRTAP6-3, KRTAP22-2, KRTAP22-1, KRTAP6-2, KRTAP6-1, KRTAP20-4, KRTAP20-1, SNORA80A, URB1-DT, CLDN17, RUNX1, HLCS, KRTAP15-1, KRTAP19-2, KRTAP19-3, KRTAP19-1, KRTAP19-4, KRTAP13-4,
KRTAP13-3, KRTAP19-5, CYFIP1, PHF20L1, ZFPM2, MORC3, TMEM71, RNF19A, KRTAP26-1, KRTAP24-1, KRTAP25-1, RIPK2, PWRN1, OXR1, TUBGCP5, TRHR, KRTAP20-3, KRTAP20-2, MIR4327, KRTAP13-2, ENY2, NUDCD1, CBR3-AS1, AGPAT3, DCT,
NPAP1, CBR3, TRAPPC10, SIM2, MIS18A, SLX9, DOP1B, ABRA, GPC5-AS1, LINC00559, LOC100133286, KRTAP27-1, KRTAP23-1, TMEM74, LINC00160, KRTAP21-2, KRTAP21-1, LINC01426, KRTAP21-3, PWP2, CSTB, RRP1, RUNX1-IT1, LOC100129055, ZNF37A,
ZNF33A, ZNF25, MX2, NDFIP2, MAGEL2, KRTAP10-4, LINC01547, KCNE1, FAM3B, KRTAP11-1, MIR548AS, LOC100506403, LINC00310, KRTAP10-8, EVA1C, MIR622, KRTAP10-7, KCNE2, KRTAP10-5, KRTAP10-6, GATD3, CRYZL1, DONSON, SMIM11, LOC284837,
MRPS6, SLC5A3, BACE2, ZNF248, KRTAP8-1, DSCAM-AS1, OBI1-AS1, MIR802, PIGP, KRTAP7-1, ZNF295-AS1, NDN, CBS, NIPA1, ZNF33BP1, SON, PKHD1L1, LINC00315, SLC19A1, CBR1, LOC388820, GOLGA6L2, ANKRD30A, PCBP3, MTRNR2L7,
MX1, KRTAP19-8, PARD3, PDE9A, LOC150051, RCAN1, PAXBP1, EPCIP-AS1, EPCIP, TTC3, CLIC6, KCNJ6, PLAC4, COL18A1-AS1, SETD4, ITSN1, DSCR9, DNMT3L, DSCAM-IT1, GOLGA8S, HERC2P7, GOLGA6L22, GOLGA8EP, SEPTIN7P9, ITGB2-AS1,
SOD1, SCAF4, SSR4P1, HUNK, HERC2P2, LINC00536, U2AF1, PRDM15, PWRN2, DYRK1A, COL18A1, WDR4, LINC00316, ICOSLG, IFNAR1, LINC00999, PAXBP1-AS1, SYNJ1, CFAP298, C2CD2, DNAAF11, PTTG1IP, VPS26C, GART, LOC100129027,
RIPPLY3, ERG, TFF3, IFNGR2, MIR3197, GOLGA8IP, LOC283683, LOC729900, WHAMMP3, CRYAA, LOC100288336, HSD17B7P2, LINC00323, AIRE, LINC00163, CTHRC1, ZBTB21, CCNY, FZD8, MIR4683, PICSAR, LINC00838, LSS, TMEM50B, DNAJC28,
OLIG1, UBASH3A, OLIG2, SAMD12-AS1, CSMD3, GJD4, SPATC1L, AARD, LINC00159, MAL2, LINC00322, TMPRSS2, C21orf91, C21orf91-OT1, SLC30A8, LINC00649, LOC400863, YBEY, LINC01548, MCM3AP, PKNOX1, RIPK4, LINC00114, PCNT, LINC03147,
C21orf58, TCP10L, ATP5PO, RNF139, TYW2, B3GALT5-AS1, MCM3AP-AS1, ADAMTSL1, FLJ41733, TFF2, TFF1, RAD21, RAD21-AS1, MIR3610, TMPRSS3, IFNAR2, IL10RB-DT, PARD3-DT, ETS2, CREM, MIR3611, UTP23, FTCD, MIR5692B, PCP4,
NDUFV3, DSCAM, MIRLET7C, MIR99A, IL10RB, ITGB2, GET1, CXADR, B3GALT5, CUL2, COL6A2, TRPS1, BRWD1, MIR2053, IGSF5, HMGN1, PSMG1, CHODL, SH3BGR, SAMD12, LCA5L, COL6A1, BRWD1-AS1, LOC100652972, COLEC10,
MIR3156-3, TNFRSF11B, BTG3, LOC400867, LINC00111, DIP2A-IT1, MIR99AHG, PRMT2, GPC5, ALDH1A3, CHSY1, LOC100507472, PCSK6, IGF1R, LINC00479, LINC00112, FAM169BP, MIR125B2, MIR4714, POTED, S100B, DIP2A, SPATA41, ADARB1, SNRPA1,
SELENOS, ADAMTS17, LRRK1, ATP6V0D2, LIPI, LINC01549, RBM11, RASA3, LINC00446, LOC441956, LETR1, HAS2, TMEM65, RGMA, GGTLC1, ARRDC4, HAS2-AS1, LINC00923, SYNDIG1, ANKRD20A11P, OBI1, TMEM255B, ADPRHL1, PGPEP1L, GAS6-AS1,
LINC00452, GAS6-DT, GAS6, SWINGN, ST8SIA2, FLJ45832, SLITRK1, TFDP1, SNTB1, ATP4B, SYNM, LINC00552, GRK1, RRBP1, FAM174B, LOC100507217, POU4F1, MIR3175, DCUN1D2, SLC9D1, ABCC13, SLC24A3, CHD2, ITGBL1, HSPA13,
HS6ST3, LOC440313, TTC23, LOC100130264, GRB14, MACROD2-AS1, MYO16, FLJ33581, CUL4A, C15orf32, PCID2, LINC00331, PLXNA2, LINC00930, USP25, ACSS1, APMAP, MIR29C, UNQ9370, MCTP2, MIR29B2, PROZ, F7, CERS3, LINC00861,
MIR1231, SAMSN1-AS1, DSTN, SEC23B, LAMP1, NAV1, BANF2, FOXA2, SOX1-OT, IPO9, SLC4A11, LOC388813, NALF1, CST7, NRIP1, MIR3686, LINC00261, LOC100506016, SPACA7, SOX1, SAMSN1, SMIM26, ITPA, MGME1, LRRC28,
DNAAF9, ARHGEF7, OVOL2, LOC100506571, PAX1, SHISA4, SPRY2, TEX29, DDRGK1, UTP25, F10, SNX5, SNORD17, GALNT2, CD93, ASB9P1, ATP11A, LOC148696, VSX1, WNT3A, GRTP1, LOC284798, ASB7, ENTPD6, PDYN,
LMOD1, LAD1, LOC653513, OPTC, KIZ, DTD1, ATP11AUN, LINS1, MCF2L, BTG2-DT, BTG2, LOC100270804, LINC00652, RNU6-72P, TNNT2, DZANK1, PRELP, LYSMD4, TUBGCP3, LZTS3, PIK3C2B, PKP1, SERTAD4-AS1, SERTAD4, RBBP9,
RASSF5, CDC16, MIR548AR, MIR4502, SIRPA, STK24, POLR3F, MIR3192, GREM2, MEF2A, LOC100128108, FASTKD5, CHAMP1, ABCC4, UPF3A, LINC00656, PIGR, PYGB, FMOD, FCMR, KIF16B, TM2D3, LINC01353, FAM182B, TARS3,
SCP2D1, IPO5, UBOX5, SYT2, SCP2D1-AS1, PCCA, PROX1-AS1, CDS2, RBM26, MDM4, CST9, PLCB4, C1orf115, TMEM9, LOC643797, PCNA, PCNA-AS1, IL24, UBOX5-AS1, CHIT1, LINC01431, NXT1, TMEM230, GZF1, PPFIA4,
MYOG, CST11, CSTL1, FCAMR, PPP1R15B, RBM26-AS1, CST9L, LOC100505664, MCF2L-AS1, CD34, PGBD5, TGM6, CST2, ETNK2, NAPB, CST3, PROX1, MTARC2, GOLGA8VP, SLC23A2, CDC25B, SPEF1, CENPB, SMOX, LINC00628,
TMEM183A, MYBPH, ADORA1, PCCA-AS1, OR4F13P, ING1, CHI3L1, KISS1, REN, LINC00538, GGACT, LOC100507654, MAVS, CST5, RNPEP, PCSK2, GOLT1A, RAP2A, LINC00433, PLEKHA6, INTS7, FARP1, LOC100289308, CST1, G0S2,
CST8, LOC728728, LINC00851, NDFIP2-AS1, NINL, CST13P, PPP1R12B, MIR5191, C1orf74, BATF3, TGM3, KAT14, PANK2, IKBKE, MIR1302-10, WASH3P, OR4F4, DDX11L9, FAM138E, TLR5, LOC100509303, CAMK1G, CARS2, PRND, ELF3,
NAXD, ESRRG, ABHD12, CST4, LAMP5, CYB5R1, IRF6, PET117, C1orf116, EDNRB-AS1, GNPAT, MIR103B2, MIR103A2, TRAF3IP3, RASSF2, MACROD2, EDNRB, RPL21P28, TIMM17A, IKBKE-AS1, PRNT, SNRPB, KDM5B, NKX2-2, MTARC1,
EIF2D, SNORD119, THBD, MIR5008, WNT9A, GPC6, PSMF1, LINC00658, PCAT6, BFSP1, SLC45A3, UBE2T, MGAT4EP, ANKRD10, ZNF133, IL20, MIR4260, LAMB3, TMEM74B, CSNK2A1, NANP, ATRN, SLITRK6, LINC00654, LOC148709,
SNTG1, RSPO4, LOC100289473, NAA20, PTPRA, PCED1A, VPS16, SLCO4A1, MIR3122, ZIC2, FSAF1, TBC1D20, ELK4, MBNL2, AP5S1, ADISSP, LINC00260, SNORA77, NUCKS1, RNF24, DAOA, TRMT6, CENPF, SLCO4A1-AS1, OR4F15,
OR4F6, LOC643406, DAOA-AS1, ZNF337, MAPKAPK2, MIR4306, ADRA1D, ABHD17AP3, PXDNL, LOC100287166, USH2A, VASH2, EXOC8, ADIPOR1, TMTC4, CD46, GARIN4, RAB29, ZCCHC3, ANKRD10-IT1, PRECSIT, C20orf202, CRNKL1, UGGT2, CLYBL,
MARK1, RIN2, RPS6KC1, NRSN2-AS1, AVP, ZIC5, SOX12, SSTR4, SPRTN, GPR137B, IGFN1, NLRP3, GPC6-AS2, SRXN1, HSPA12B, NENF, EIF3H, SLC52A3, COL4A2, TRIM67, LINC01289, LAX1, NOP56, SIRPG, COQ8A,
MIR205HG, NRSN2, ANGEL2, SCRT2, TMPRSS15, IDH3B, SNORD86, SNORD57, SNORA51, SNORD110, SNORD56, ST18, GPATCH2, LINC01433, DYRK3, KLHL12, LOC100507464, MCM8, LINC00359, IL10, SUSD4, MIR205, TMEM239, FAM110A, EFNB2,
NALCN-AS1, HSD11B1, ZNF343, FLJ32154, IRS2, GPR180, NKAIN3, CAPN9, RNF113B, GINS1, CHGB, ANGPT4, MAPK15, CCDC166, SOX13, LOC100506354, SYT14, C20orf141, CPXM1, TCF15, PTPN14, RABIF, PRNP, GPCPD1, LINC02878,
HLX, TGDS, MIR3170, GNRH2, FGF14-IT1, C20orf96, OXGR1, RCOR3, TM9SF2, H3-3A, RBCK1, ZBED6, STUM, SACK1H, TSNARE1, PRKDC, OR2B11, TRIB3, SIGLEC1, IL19, AGT, XRN2, ZNF672, ZNF692, MIR1292,
ATF3, CEP170, ZC3H11A, RAB20, IQANK1, MIR4664, DNAJC3-DT, EGLN1, SDCCAG8, LIG4, ABHD13, TNFSF13B, NVL, NKX2-4, RAD21L1, SMYD2, EBF4, ITPKB, TTPA, FMN2, LRRN4, ADAM33, SHLD1, MIR3124, MRPS26,
MIR124-2HG, ITPKB-IT1, GGH, SH3BP5L, SIRPB1, FLRT3, ATP2B4, GPR25, CRLS1, CLXN, YOD1, SLC60A1, SIPA1L2, NALCN, MIR4501, WDR26, CEBPD, BPIFB1, CNIH4, SLC15A1, GFRA4, DNAJC3, GYG2P1, COL4A1, ARGLU1,
LGALS8, MIR4742, FERMT1, LINC01347, TRAF5, COL4A2-AS1, LGR6, LINC00303, ARGLU1-DT, SPIDR, LEMD1, MIR1267, LOC149373, MIR320B2, NSL1, LEMD1-AS1, LINC00443, SNPH, MIR124-2, NBN, HEATR1, PLCB1, LPGAT1, CCDC185, PLEC,
LINC00467, CYP7B1, BIVM-ERCC5, MCM4, TMC2, RYR2, MIR661, SNRPE, ZNF707, LINC00582, FGF14-AS2, CAPN2, SLC10A2, NRBP2, OR2W5, DOCK9, SIRPB2, LEFTY2, PYCR2, CDC42BPA, NTPCR, PACC1, DZIP1, LOC401463, BHLHE22,
UBAC2, CHD7, AKT3, SDE2, GCSAML-AS1, GPR183, OXT, MIR4677, DRC8, AURKAP1, PAK5, ERCC5, UBE2V2, LINC01432, CAPN8, KCTD3, DIDO1, LINC00460, METTL21EP, BIVM, TSPYL3, MYO16-AS1, SIRPD, PLAGL2, LOC286178,
PROKR2, LOC284788, CLDN10, OR2C3, SOX21, PPP2R5A, SPATA17, OPLAH, SPATC1, BMP2, CR1L, COG2, SNORA16B, NEK2, RNU105B, MIR663AHG, MIR663A, SNRPD2P2, NOL4L, SLC30A1, MIR135B, UBAC2-AS1, DEFB132, MAP10, TP53BP2,
LOC100130331, TSNAX, GPR18, LGALS8-AS1, CAMSAP2, TGFB2, TGFB2-AS1, NSFL1C, SMPD5, GFUS, TIGD5, PYCR3, GRINA, BPIFA2, GPAA1, PFKFB2, MIR623, FKSG29, ZBTB18, EXOSC4, CYC1, CDK5RAP1, ZP4, SNTA1, HNRNPU,
BPIFA3, BPIFA1, BPIFA4P, YTHDF3, CR1, COX20, POFUT1, RNU6-83P, POGLUT2, PGBD2, CSPP1, FAM182A, PCMTD1, LOC100134868, ACBD3, EEF1D, SCRIB, LOC339529, SDCBP2, MIR937, PUF60, COPS5, LRRC24, OPRK1, KIF26B,
CA8, PARP10, TM9SF4, LRRC14, ARFGEF1, LOC440742, LOC284578, C8orf82, DLGAP4, MIR1537, NCOR1P1, TEX30, OR2T1, RUSC1, SHARPIN, MAF1, TATDN3, C4BPA, RAB2A, GPR37L1, ARHGAP39, CHRM3, NID1, FAM110B, MIR1825,
PPP1R42, FKBP1A-SDCBP2, RAB3GAP2, SNHG6, SNORD87, TCF24, PDE7A, CLDN10-AS1, RECQL4, MTFR1, LINC01301, BROX, PTPN7, HHIPL2, HAO1, GPT, PPP1R16A, FAM177B, LINC02817, CR2, LINC00251, LRTM3, SLC33A2, NR5A2, AIDA,
OR2T6, FDPS, RUSC1-AS1, TPP2, CRB1, EFCAB8, DEGS1, ADGRB1, PSMA7, PTPRVP, ARL8A, C4BPB, LSM14B, NTSR1, ASXL1, SDCBP2-AS1, DENND1B, CD55, LYST, TMX4, OTOR, DNAJC5B, PCAT1, SS18L1, DDX59,
ZNF496, CPA6, SPATA45, AAR2, OR2T11, METTL21C, TRIM55, ZNF623, EPB41L1, ARMC1, RRP15, WDR97, KCNK2, MAPRE1, FLVCR1, OR2G6, FLVCR1-DT, MCMDC2, SUN5, PPDPFL, PLD5, SNAI2, CRH, MIR664A, SNORA36B,
OR2T5, CHRM3-AS2, OR2T10, MIR4428, LOC100505739, EDARADD, MIR3658, OR2T2, ARID4B, MIA3, SNRPB2, LOC441124, PTPRT, MIR4753, FOXH1, DNMT3B, MROH9, MIR1255B2, DCAF6, CBFA2T2, UCK2, LINC00051, LINC00967, ZNF695, TOX,
GGPS1, ERO1B, OR2T3, RAB5IF, SLA2, TGIF2-RAB5IF, TGIF2, NCSTN, PEA15, MPC2, LINC00210, AHCTF1, FKBP1A, ALKAL1, ZNF670-ZNF695, OR2T34, LY6S-AS1, DCAF8, BPIFB2, TBCE, KIFC2, NCOA2, RTEL1-TNFRSF6B, MIR921, SLC2A4RG,
LIME1, NDRG3, B3GALNT2, LINC01299, LOC100507516, RTEL1, CASQ1, NFASC, ZNF669, LINC02897, LOC100505501, NHLH1, MROH1, PBX1, MYL9, OR2T4, LOC100287497, CDK18, LYPD8, LOC100130298, ARFRP1, ZGPAT, MTG2, KIF14, SULF1,
BPIFB6, ATP6V1H, LOC100505718, RBM34, TCFL5, HGH1, OR14I1, SGK3, ZBTB46, BPIFB3, ZNF670, IARS2, TNFRSF6B, CDH4, GID8, TAF4, MIR4735, LOC149950, NAPRT, MIR215, MIR194-1, COPA, C8orf44-SGK3, KIF3B, RGS7,
DNAH14, SUMO1P3, DUSP10, RNU6-75P, LY6E, LOC100287846, OR2T29, FBXO28, EPRS1, LOC100287651, DNM3, NEURL2, CTSA, LOC100506929, OGFR, CCSER1, LOC100287049, PEX19, LBR, FAM78B, CFH, BPNT1, ZNF281, MPZL1, DISP1,
LINC00379, GPA33, ZFTRAF1, OR14C36, ADCY10, SLCO5A1, GPR161, LINC00862, RB1CC1, ENAH, LINC00293, COL9A3, TOMM20, PTTG3P, MRGBP, DPH3P1, GHRH, RPN2, MYBL1, LINC00410, VCPIP1, PLTP, MIR4472-1, NDUFS2, ADAMTS4,
TAF1A-AS1, METTL13, ATP6V1G3, ZBTB41, LOC100288562, REXO1L2P, REXO1L1P, RPS7P5, IQGAP3, ILDR2, MIR181B1, MIR181A1, MAP3K21, STMN3, LOC100505795, C8orf44, OR2M7, LINC00659, SNORA14B, FMO3, PCIF1, COMMD7, NPBWR1, MANBAL

Low copy number (150):
TMEM35B LOC653160 SCARNA3 STARD8 CACNA1E SEC16B CLEC20A RGS8 TEX35 LINC01699 LOC284648 C1orf220 RASAL2-AS1 RALGPS2 LOC730102 ABL2 TOR3A NPL DHX9 SOAT1 FAM20B ZNF648 C1orf21 PRG4 GS1-279B7.1
RNF2 PLA2G4A HMCN1 SHCBP1L RGS16 RNASEL RGSL1 APOBEC4 RGL1 LAMC1 COLGALT2 NIBAN1 TSEN15 EDEM3 IVNS1ABP COP1 RASAL2 PTGS2 ANGPTL1 XPR1 MIR4424 LAMC2 ARPC5 NCF2 NMNAT2
SMG7 SMG7-AS1 TPR AXDND1 SWT1 TRMT1L OCLM LINC00272 PDC GLUL TEDDM1 ODR4 TNN LHX4 RGS1 RGS13 STX6 KIAA1614 MIR4426 MR1 IER5 PAPPA2 MRPS14 TNR MIR488
ASTN1 RABGAP1L CACYBP BRINP2 KIAA0040 PRDX6 LOC100506023 TNFSF4 SLC9C2 TNFSF18 FASLG SNORD47 SNORD81 SNORD80 ZBTB37 SNORD79 GAS5-AS1 SUCO RC3H1 SNORD44 GAS5 SNORD77 SNORD74 SNORD75 SNORD78
SNORD76 SERPINC1 ANKRD45 DARS2 LOC730159 KLHL20 CENPL GPR174 LOC440704 GPR52 RGS2 LHX4-AS1 TOR1AIP2 TOR1AIP1 NPHS2 TDRD5 CEP350 ACBD6 MIR3121 FAM163A FLJ23867 QSOX1 SSX6P RGS21 RGS18
BRINP3 SPACA5B UCHL5 ZNF473 LATS2 SERPINB1 ZNF630 VRK3 CDC73 B3GALT2 MIR1278 RO60 GLRX2 NF2 C1orf105 IFNK MOB3B REXO6P C9orf72 PXYLP1 EQTN TEK IFT74 LRRC19 PLAA
